# branchiootic syndrome 1

Organism: Homo sapiens
Source: Alliance of Genome Resources disease annotations
Evidence codes: IAGP association of genotype and phenotype

A branchiootic syndrome that has material basis in heterozygous mutation in the EYA1 gene on chromosome 8q13.

Associated genes (1):
- EYA1 (EYA transcriptional coactivator and phosphatase 1): implicated, IAGP

Identifier: DOID:0061209
Synonyms: BOS1; BO syndrome 1
Parent terms: is a autosomal dominant disease; is a branchiootic syndrome
